HSP90AB4P (Homo sapiens): relations recorded in curated interaction databases

HSP90AB4P interacts with AGO1 (BioGRID) [PMID 33961781]; AGO2 (BioGRID) [PMID 33961781]; AGO3 (IntAct/BioGRID) [PMID 26186194, 28514442, 33961781]; AGO4 (BioGRID) [PMID 33961781]; AKT3 (IntAct/BioGRID) [PMID 28514442, 33961781]; AMD1 (BioGRID) [PMID 33961781]; AMHR2 (BioGRID) [PMID 33961781]; ANAPC4 (BioGRID) [PMID 29549242]; ANKK1 (BioGRID) [PMID 33961781]; ANLN (BioGRID) [PMID 31586073]; AURKB (BioGRID) [PMID 31586073]; BAG1 (BioGRID) [PMID 34428256]; BAP1 (BioGRID) [PMID 35446349]; BIRC3 (BioGRID) [PMID 30948266]; CALCOCO2 (BioGRID) [PMID 33545068]; CCDC117 (BioGRID) [PMID 33961781]; CCIN (BioGRID) [PMID 33961781]; CDC37 (BioGRID) [PMID 33961781]; CDK13 (IntAct/BioGRID) [PMID 26186194, 28514442, 33961781]; CDK15 (IntAct/BioGRID) [PMID 26186194, 28514442, 33961781]; CDK20 (IntAct/BioGRID) [PMID 32707033]; CDK3 (IntAct/BioGRID) [PMID 26186194, 28514442, 33961781]; CDK4 (IntAct/BioGRID) [PMID 26186194, 28514442, 33961781]; CDK7 (IntAct/BioGRID) [PMID 26186194, 28514442, 33961781]; CDK9 (IntAct/BioGRID) [PMID 26186194, 28514442, 33961781].
HSP90AB4P interacts with CDKL1 (IntAct/BioGRID) [PMID 28514442, 33961781]; CDKL4 (IntAct/BioGRID) [PMID 26186194, 28514442, 33961781]; CFTR (IntAct) [PMID 36012204]; CHMP4C (BioGRID) [PMID 31586073]; CLK3 (IntAct/BioGRID) [PMID 32707033]; CLUAP1 (BioGRID) [PMID 29615496]; CNDP1 (IntAct/BioGRID) [PMID 26186194, 28514442, 33961781]; CPM (BioGRID) [PMID 33961781]; DCAF4 (BioGRID) [PMID 37689310]; DET1 (BioGRID) [PMID 37689310]; DNAJB3 (BioGRID) [PMID 33961781]; DNAJB6 (BioGRID) [PMID 35271311]; DUSP3 (BioGRID) [PMID 33961781]; ECT2 (BioGRID) [PMID 31586073]; EEF1AKMT3 (BioGRID) [PMID 23349634]; FKBP4 (IntAct/BioGRID) [PMID 28514442, 33961781]; FKBP5 (BioGRID) [PMID 35271311]; FKBP8 (BioGRID) [PMID 35271311]; FOLR1 (BioGRID) [PMID 34185411]; FYN (IntAct/BioGRID) [PMID 28514442, 32707033, 33961781]; GRK6 (IntAct/BioGRID) [PMID 32707033]; GUCY2D (BioGRID) [PMID 33961781]; HSP90AA1 (BioGRID) [PMID 33961781]; HSP90AB1 (BioGRID) [PMID 33961781]; IKBKG (BioGRID) [PMID 33961781].
HSP90AB4P interacts with IRAK1 (IntAct/BioGRID) [PMID 32707033]; JAK3 (IntAct/BioGRID) [PMID 32707033]; KIF23 (BioGRID) [PMID 31586073]; LIAS (BioGRID) [PMID 33961781]; LIMK1 (BioGRID) [PMID 33961781]; LIMK2 (IntAct/BioGRID) [PMID 32707033]; LLGL2 (BioGRID) [PMID 33961781]; LRRC28 (IntAct/BioGRID) [PMID 26186194, 28514442, 33961781]; MAP2K2 (IntAct/BioGRID) [PMID 28514442, 33961781]; MAP3K6 (IntAct/BioGRID) [PMID 28514442, 33961781]; MAPK15 (IntAct/BioGRID) [PMID 32707033]; MAPT (IntAct) [PMID 26269332]; MPLKIP (BioGRID) [PMID 33961781]; MREG (IntAct/BioGRID) [PMID 26186194, 28514442, 33961781]; MRM1 (BioGRID) [PMID 33961781]; MYLK4 (IntAct/BioGRID) [PMID 26186194, 28514442, 33961781]; NBR1 (BioGRID) [PMID 33545068]; NEK8 (IntAct/BioGRID) [PMID 32707033]; PAGE2 (BioGRID) [PMID 33961781]; PDGFRB (BioGRID) [PMID 33961781]; PDIK1L (IntAct/BioGRID) [PMID 28514442, 33961781]; PINK1 (BioGRID) [PMID 33961781]; PLA2G1B (BioGRID) [PMID 33961781]; PLD2 (BioGRID) [PMID 35007762]; PLD3 (BioGRID) [PMID 35007762].
HSP90AB4P interacts with PLD5 (BioGRID) [PMID 35007762]; PLD6 (BioGRID) [PMID 35007762]; PLEKHA4 (BioGRID) [PMID 31091453]; PPP5C (IntAct/BioGRID) [PMID 28330616]; PPT1 (BioGRID) [PMID 26217791]; PRKACB (IntAct/BioGRID) [PMID 28514442, 33961781]; PRKN (BioGRID) [PMID 35256949]; PRKX (IntAct/BioGRID) [PMID 32707033, 33961781]; PRPS1 (IntAct/BioGRID) [PMID 26186194, 28514442, 33961781]; PSKH2 (IntAct/BioGRID) [PMID 32707033]; PTGES3 (BioGRID) [PMID 33961781]; RAB28 (BioGRID) [PMID 33961781]; RECQL4 (BioGRID) [PMID 29229926]; REN (BioGRID) [PMID 33961781]; RNF146 (BioGRID) [PMID 33961781]; RNMT (IntAct/BioGRID) [PMID 28514442, 33961781]; RPS6KA4 (BioGRID) [PMID 33961781]; RUFY1 (BioGRID) [PMID 36282215]; RUVBL2 (BioGRID) [PMID 35271311]; SGK2 (BioGRID) [PMID 33961781]; SLC35B2 (BioGRID) [PMID 35271311]; SMYD3 (IntAct/BioGRID) [PMID 26186194, 28514442, 33961781]; SRMS (IntAct/BioGRID) [PMID 32707033, 33961781]; STIP1 (IntAct/BioGRID) [PMID 28514442, 33239621, 33961781, 35271311]; STK11 (IntAct/BioGRID) [PMID 28514442, 33961781].
HSP90AB4P interacts with STK35 (IntAct/BioGRID) [PMID 28514442, 33961781]; STYK1 (BioGRID) [PMID 33961781]; TESK2 (IntAct/BioGRID) [PMID 32707033]; TKTL1 (IntAct/BioGRID) [PMID 28514442, 33961781]; TMEM184B (BioGRID) [PMID 33961781]; TRIM25 (BioGRID) [PMID 29117863]; TSSK2 (IntAct/BioGRID) [PMID 32707033]; TSSK6 (BioGRID) [PMID 33961781]; TTC9C (BioGRID) [PMID 33961781]; TXK (BioGRID) [PMID 33961781]; UBE3D (IntAct/BioGRID) [PMID 28514442, 33961781]; ULK3 (IntAct/BioGRID) [PMID 32707033]; UNC45B (BioGRID) [PMID 33961781]; USP11 (BioGRID) [PMID 33567341]; WDTC1 (BioGRID) [PMID 37689310]; YES1 (IntAct/BioGRID) [PMID 28514442, 33961781]; ZRANB1 (BioGRID) [PMID 35944360].